(S)-reticuline biosynthesis
Homo sapiens, Biocyc, Enrichment Map gene sets

Identifier: PWY-6133

Genes (1):
TYR
